Organism: Homo sapiens
Source: Harmonizome

## PMC2810075__F6
CXCR1 blockade selectively targets human breast cancer stem cells in vitro and in xenografts (Pathway Figure Optical Character Recognition, )
Genes: CXCR1, FADD, FAS, FOXO3, PTEN

## PMC2845642__F2
Molecular Mechanisms of T cell Receptor and Costimulatory Molecule Ligation/Blockade in Autoimmune Disease Therapy (Pathway Figure Optical Character Recognition, )
Genes: CD28, CD4, LAT, LCK

## PMC2675653__F1
CART analysis of NER pathway and esophageal cancer risk (Pathway Figure Optical Character Recognition, )
Genes: ERCC1, ERCC6, XPA

## PMC2639747__F1
Smad3 in TGFB-induced antiproliferative transcriptional responses (Pathway Figure Optical Character Recognition, )
Genes: E2F4, E2F5, SMAD3, SMAD4

## PMC2967529__F8
Model for vertebrate limb induction and outgrowth (Pathway Figure Optical Character Recognition, )
Genes: FGF10, FGF8, FGFR2, PDLIM7, TBX5

## PMC2934775__F9
Fluxmap of the glycolysis, penthose phosphate pathway, and citric acid cycle for the experiment where nitrogen-limiting medium is changed to carbon-limiting medium at time zero (Pathway Figure Optical Character Recognition, )
Genes: CIT, MAL, PTS, TK2

## PMC3087811__F8
Schematic model for the role of TGFB signaling pathways in iTreg and Th17 cell development (Pathway Figure Optical Character Recognition, )
Genes: FOXP3, SMAD2, SMAD3, SMAD7, STAT3, TGFBR2

## PMC2974215__F2
TNF-dependent signalling pathways mediated through TNFR1 and TNFR2 (Pathway Figure Optical Character Recognition, )
Genes: FADD, TNF, TRADD, TRAF2

## PMC2975945__F2
Characterization of the Human Pancreatic Islet Proteome by Two-Dimensional LC/MS/MS (Pathway Figure Optical Character Recognition, )
Genes: APP, PIM1, TF, TIMP1, TLE5

## PMC2959043__F3
Wnt/Beta-catenin signaling Ctenophore pathway (Pathway Figure Optical Character Recognition, )
Genes: APC, LRP5, LRP6

## PMC2950451__F3
Metabolic flux distribution through branching areas of the central metabolism of MG1655 and ECOM4LA cell lines (Pathway Figure Optical Character Recognition, )
Genes: CIT, GIP, MAL

## PMC2721345__F1
Simplified scheme of the VEGF/VEGFR pathway (Pathway Figure Optical Character Recognition, )
Genes: EGFR, FLT1, KDR

## PMC2964899__F6
Scheme showing the signaling elements and frequent deregulations in the Hh signaling network and potential cross-talk with the EGFR signaling pathway involved in the malignant behavior of cancer cells (Pathway Figure Optical Character Recognition, )
Genes: BRAP, HHIP, HP, SHH, SMO

## PMC2937064__F3
CD28 signaling pathway in T cells is equivalent to the IGF-1 pathway in the whole organism (Pathway Figure Optical Character Recognition, )
Genes: CD28, FOXO1, FOXO3, IGF1R

## PMC2653622__F2
PRIMARY CILIUM: AT THE CROSSROADS OF MAMMALIAN HEDGEHOG SIGNALING (Pathway Figure Optical Character Recognition, )
Genes: GLI2, GLI3, SHH, SMO, SUFU

## PMC2810550__F2
Wnt signaling pathway involvement in cancer and neurodegeneration (Pathway Figure Optical Character Recognition, )
Genes: APC, LRP5, LRP6

## PMC1766919__F1
Signalling footprints of the TNF/TNF-R superfamily (Pathway Figure Optical Character Recognition, )
Genes: FADD, TRADD, TRAF2, TRAF5

## PMC2684849__F3
Transcriptional regulation of human small nuclear RNA genes (Pathway Figure Optical Character Recognition, )
Genes: BDP1, BRF2, DSE, TBP, TXN

## PMC3072066__F5
Retinoid-independent motor neurogenesis from human embryonic stem cells reveals a medial columnar ground state (Pathway Figure Optical Character Recognition, )
Genes: FGF2, FOXP1, NKX2-2, OLIG2, PAX6, SHH

## PMC2000337__F7
An Essential Role for 14-3-3 Proteins in Brassinosteroid Signal Transduction in Arabidopsis (Pathway Figure Optical Character Recognition, )
Genes: BAK1, BIN2, CPD

## PMC1959234__F1
Schematic model for the "error-free" BRCA double strand break repair pathway Brief overview of components within the BRCA pathway used here as a working model that was tested here (Pathway Figure Optical Character Recognition, )
Genes: ATM, BRCA1, BRCA2, CHEK2, MRE11, RAD50

## PMC3035679__F4
Human inherited and mouse experimental defects in the glycosphingolipids synthesis pathway that cause myelin disorders (Pathway Figure Optical Character Recognition, )
Genes: ARSA, FA2H, GALC, SMPD1, UGCG

## PMC3169542__F7
Disruption of TLR3 Signaling Due to Cleavage of TRIF by the Hepatitis A Virus Protease-Polymerase Processing Intermediate, 3CD (Pathway Figure Optical Character Recognition, )
Genes: IRF3, MAVS, TLR3

## PMC3080858__F6
PDP-1 Links the TGFB and IIS Pathways to Regulate Longevity, Development, and Metabolism (Pathway Figure Optical Character Recognition, )
Genes: AKT1, AKT2, PDK1, PDP1, SKI

## PMC1914109__F8
The p110D →RhoA →PTEN signalling pathway described in the text (Pathway Figure Optical Character Recognition, )
Genes: C3, CSF1R, PTEN, SRC

## PMC2966096__F7
A hypothetical model of PAR-1 and PAR-2 activation by coagulation proteases when either EPCR or an unknown FX/FXa receptor is occupied by natural ligands (Pathway Figure Optical Character Recognition, )
Genes: APC, CAV1, PC, RAC1, TH

## PMC2935989__F3
GRK2 interactome involved in the modulation of cell cycle progression (Pathway Figure Optical Character Recognition, )
Genes: CDK1, CDK2, FOXM1, GRK2, PIN1, SMO

## PMC2615463__F1
Arc function in mGluR-LTD (Pathway Figure Optical Character Recognition, )
Genes: ARC, EEF2, EEF2K

## PMC3217183__F5
Signaling components of the RAS/MAPK pathway found to harbor activating mutations in various types of nevi and melanoma (Pathway Figure Optical Character Recognition, )
Genes: BRAF, GNA11, HRAS, KIT, MITF, NRAS

## PMC3030666__F2
Impact of Aging on Dendritic Cell Functions in humans (Pathway Figure Optical Character Recognition, )
Genes: IL6, IRF3, MYD88, PTEN


Collection: PFOCR Pathway Figure Associations 2023
